Organism: Macaca mulatta
Source: Gene Ontology annotations
Aspect: biological process
Evidence codes: IBA biological aspect of ancestor; IEA electronic annotation

Genes annotated directly (1):
- NCF1 (neutrophil cytosolic factor 1): involved in, IBA

Genes annotated directly: involved in, IEA (4):
NCF4, NCF2, CYBB, CYBA

Further genes annotated to more specific terms (2):
TREM2 CYBC1

GO term: respiratory burst
A phase of elevated metabolic activity, during which oxygen consumption increases; this leads to the production, by an NADH dependent system, of hydrogen peroxide (H2O2), superoxide anions and hydroxyl radicals.
Identifier: GO:0045730
Synonyms: metabolic burst; oxidative burst
Parent terms: is a metabolic process
Child terms with annotated genes: respiratory burst involved in defense response (2)
